# Porphyromonas Gingivalis

Organism: Homo sapiens
Source: miEAA, HMDD precursor

microRNAs (1):
hsa-mir-155
